# Premature Ejaculation

Organism: Homo sapiens
Source: DisGeNET, all sources
Class: Mental or Behavioral Dysfunction

Score below 0.1, mostly text-mined (17):
SLC6A4, OXTR, APP, PRL, SLC6A3, AR, AVP, COMT, FLT4, HTR2C, SHBG, VIP, PDE5A, PKD2L1, PART1, MMS, STIN2-VNTR

UMLS: C0033038
